Structure: semilunar valve
Species: Mus musculus
Database: Alliance of Genome Resources curated wild-type expression
Identifier: EMAPA:35760
Parent terms: is a heart valve
Child terms with annotated genes: aortic valve (62); pulmonary valve (35)
Aspect: anatomical structure

Genes expressed here (122):
- Tgfb2 (transforming growth factor, beta 2): (TS22, RNA in situ) PMID:35364055
- Fzd10 (frizzled class receptor 10): (TS22, RNA in situ) PMID:35364055
- Il11ra1 (interleukin 11 receptor subunit alpha 1): (TS22, RNA in situ) PMID:35364055
- Rarb (retinoic acid receptor, beta): (TS22, RNA in situ) PMID:35364055
- Calm2 (calmodulin 2): (TS22, RNA in situ) PMID:35364055
- Nos3 (nitric oxide synthase 3, endothelial cell): (TS22, RNA in situ) PMID:35364055
- Hacd4 (3-hydroxyacyl-CoA dehydratase 4): (TS22, RNA in situ) PMID:35364055
- Clic1 (chloride intracellular channel 1): (TS22, RNA in situ) PMID:35364055
- Col1a2 (collagen, type I, alpha 2): (TS22, RNA in situ) PMID:35364055
- Fbln2 (fibulin 2): (TS22, RNA in situ) PMID:35364055
- Plpp3 (phospholipid phosphatase 3): (TS22, RNA in situ) PMID:35364055
- Pkn3 (protein kinase N3): (TS22, RNA in situ) PMID:35364055
- Tmod3 (tropomodulin 3): (TS22, RNA in situ) PMID:35364055
- Lmo2 (LIM domain only 2): (TS22, RNA in situ) PMID:35364055
- Epha7 (Eph receptor A7): (TS22, RNA in situ) PMID:35364055
- Tril (TLR4 interactor with leucine-rich repeats): (TS22, RNA in situ) PMID:35364055
- Lef1 (lymphoid enhancer binding factor 1): (TS22, RNA in situ) PMID:35364055
- Axin2 (axin 2): (TS21, RNA in situ) PMID:30366904
- Fgfr2 (fibroblast growth factor receptor 2): (TS24, RNA in situ) PMID:1315677; (TS22, RNA in situ) PMID:35364055
- Ca3 (carbonic anhydrase 3): (TS22, RNA in situ) PMID:35364055
- Kcnj15 (potassium inwardly-rectifying channel, subfamily J, member 15): (TS22, RNA in situ) PMID:35364055
- Ackr3 (atypical chemokine receptor 3): (TS22, RNA in situ) PMID:35364055
- Nfib (nuclear factor I/B): (TS22, RNA in situ) PMID:35364055
- Shroom1 (shroom family member 1): (TS22, RNA in situ) PMID:35364055
- Rhoj (ras homolog family member J): (TS22, RNA in situ) PMID:35364055
- Kdr (kinase insert domain protein receptor): (TS23, immunohistochemistry) PMID:22753134
- Aldh1a1 (aldehyde dehydrogenase family 1, subfamily A1): (TS24, RNA in situ) PMID:11744377
- Hapln1 (hyaluronan and proteoglycan link protein 1): (TS21, immunohistochemistry) PMID:17822691
- Ifitm2 (interferon induced transmembrane protein 2): (TS22, RNA in situ) PMID:35364055
- Aqp1 (aquaporin 1): (TS22, RNA in situ) PMID:35364055
- Ngef (neuronal guanine nucleotide exchange factor): (TS22, RNA in situ) PMID:35364055
- Rarg (retinoic acid receptor, gamma): (TS24, RNA in situ) PMID:1353971; (TS22, RNA in situ) PMID:1353971
- Nucb1 (nucleobindin 1): (TS22, RNA in situ) PMID:35364055
- Cyp26b1 (cytochrome P450, family 26, subfamily b, polypeptide 1): (TS22, RNA in situ) PMID:35364055
- Hmgcr (3-hydroxy-3-methylglutaryl-Coenzyme A reductase): (TS22, RNA in situ) PMID:35364055
- Dusp1 (dual specificity phosphatase 1): (TS22, RNA in situ) PMID:35364055
- Flt1 (FMS-like tyrosine kinase 1): (TS22, RNA in situ) PMID:35364055
- Fcgrt (Fc fragment of IgG receptor and transporter): (TS22, RNA in situ) PMID:35364055
- Grina (glutamate receptor, ionotropic, N-methyl D-aspartate-associated protein 1 (glutamate binding)): (TS22, RNA in situ) PMID:35364055
- Cd9 (CD9 antigen): (TS22, RNA in situ) PMID:35364055
- Enc1 (ectodermal-neural cortex 1): (TS22, RNA in situ) PMID:35364055
- Foxa1 (forkhead box A1): (TS23, immunohistochemistry) PMID:35364055
- Ccn1 (cellular communication network factor 1): (TS22, RNA in situ) PMID:35364055
- Jam2 (junction adhesion molecule 2): (TS22, RNA in situ) PMID:35364055
- Msx1 (msh homeobox 1): (TS24, RNA in situ) PMID:1353971; (TS22, RNA in situ) PMID:1353971
- Notch1 (notch 1): (TS21, immunohistochemistry) PMID:17685488; (TS22, immunohistochemistry) PMID:17685488
- Id1 (inhibitor of DNA binding 1, HLH protein): (TS22, RNA in situ) PMID:35364055
- Htra1 (HtrA serine peptidase 1): (TS22, RNA in situ) PMID:35364055
- Fzd2 (frizzled class receptor 2): (TS22, RNA in situ) PMID:35364055
- Lamp2 (lysosomal-associated membrane protein 2): (TS22, RNA in situ) PMID:35364055
- Nherf2 (NHERF family PDZ scaffold protein 2): (TS22, RNA in situ) PMID:35364055
- Ptprb (protein tyrosine phosphatase receptor type B): (TS22, RNA in situ) PMID:35364055
- Copg1 (coatomer protein complex, subunit gamma 1): (TS22, RNA in situ) PMID:35364055
- Wwtr1 (WW domain containing transcription regulator 1): (TS22, RNA in situ) PMID:35364055
- Bgn (biglycan): (TS28, immunohistochemistry) PMID:24272803
- Tshz2 (teashirt zinc finger family member 2): (TS22, RNA in situ) PMID:35364055
- Ace (angiotensin I converting enzyme): (TS22, RNA in situ) PMID:35364055
- Cxcl12 (C-X-C motif chemokine ligand 12): (TS22, RNA in situ) PMID:35364055
- Fxyd5 (FXYD domain-containing ion transport regulator 5): (TS22, RNA in situ) PMID:35364055
- Nfatc4 (nuclear factor of activated T cells, cytoplasmic, calcineurin dependent 4): (TS22, RNA in situ) PMID:35364055
- Dcn (decorin): (TS28, immunohistochemistry) PMID:24272803
- Emp1 (epithelial membrane protein 1): (TS22, RNA in situ) PMID:35364055
- Wnt4 (WNT family member 4): (TS22, RNA in situ) PMID:35364055
- Crabp2 (cellular retinoic acid binding protein II): (TS21, immunohistochemistry) PMID:21409183; (TS22, immunohistochemistry) PMID:21409183
- Pdgfra (platelet derived growth factor receptor, alpha polypeptide): (TS22, RNA in situ) PMID:35364055
- Bfar (bifunctional apoptosis regulator): (TS22, RNA in situ) PMID:35364055
- Cthrc1 (collagen triple helix repeat containing 1): (TS22, RNA in situ) PMID:35364055
- Afap1l1 (actin filament associated protein 1-like 1): (TS22, RNA in situ) PMID:35364055
- Mfap4 (microfibrillar-associated protein 4): (TS22, RNA in situ) PMID:35364055
- Serpinf1 (serine (or cysteine) peptidase inhibitor, clade F, member 1): (TS22, RNA in situ) PMID:35364055
- Sox9 (SRY (sex determining region Y)-box 9): (TS22, RNA in situ) PMID:35364055
- Postn (periostin, osteoblast specific factor): (TS22, immunohistochemistry) PMID:21181942; (TS22, RNA in situ) PMID:35364055
- Ntrk3 (neurotrophic tyrosine kinase, receptor, type 3): (TS22, RNA in situ) PMID:35364055
- Twist1 (twist basic helix-loop-helix transcription factor 1): (TS22, RNA in situ) PMID:35364055
- Eln (elastin): (TS22, RNA in situ) PMID:35364055
- Lum (lumican): (TS28, immunohistochemistry) PMID:24272803
- Tnr (tenascin R): (TS28, immunohistochemistry) PMID:1696875
- Vcan (versican): (TS21, RNA in situ) PMID:9734475; (TS21, immunohistochemistry) PMID:17822691
- Laptm4a (lysosomal-associated protein transmembrane 4A): (TS22, RNA in situ) PMID:35364055
- Mmp14 (matrix metallopeptidase 14 (membrane-inserted)): (TS22, RNA in situ) PMID:35364055
- Tmsb10 (thymosin beta 10): (TS22, RNA in situ) PMID:35364055
- Wnt9b (WNT family member 9B): (TS22, RNA in situ) PMID:35364055
- Cdc42ep4 (CDC42 effector protein 4): (TS22, RNA in situ) PMID:35364055
- Fbln5 (fibulin 5): (TS22, RNA in situ) PMID:35364055
- Lrp5 (low density lipoprotein receptor-related protein 5): (TS22, RNA in situ) PMID:35364055
- Leprot (leptin receptor overlapping transcript): (TS22, RNA in situ) PMID:35364055
- Sgk3 (serum/glucocorticoid regulated kinase 3): (TS22, RNA in situ) PMID:35364055
- Smim48 (small integral membrane protein 48): (TS22, RNA in situ) PMID:35364055
- Bmp4 (bone morphogenetic protein 4): (TS22, RNA in situ) PMID:35364055
- Adamts5 (ADAM metallopeptidase with thrombospondin type 1 motif 5): (TS25, knock-in reporter) PMID:21749862; (TS22, knock-in reporter) PMID:21749862
- Mgp (matrix Gla protein): (TS22, RNA in situ) PMID:35364055
- Klf2 (Kruppel-like transcription factor 2 (lung)): (TS22, RNA in situ) PMID:35364055
- Palmd (palmdelphin): (TS22, RNA in situ) PMID:35364055
- Col6a3 (collagen, type VI, alpha 3): (TS22, RNA in situ) PMID:35364055
- Msn (moesin): (TS22, RNA in situ) PMID:35364055
- Edil3 (EGF-like repeats and discoidin I-like domains 3): (TS22, RNA in situ) PMID:35364055
- Prox1 (prospero homeobox 1): (TS23, immunohistochemistry) PMID:22753134
- Ltbp1 (latent transforming growth factor beta binding protein 1): (TS26, knock-in reporter) PMID:21181942
- Ncald (neurocalcin delta): (TS22, RNA in situ) PMID:35364055
- Cavin3 (caveolae associated 3): (TS22, RNA in situ) PMID:35364055
- Lrig1 (leucine-rich repeats and immunoglobulin-like domains 1): (TS22, RNA in situ) PMID:35364055
- Myl7 (myosin, light polypeptide 7, regulatory): (TS27, immunohistochemistry) PMID:9892427; (TS27, RNA in situ) PMID:9892427; 1 more
- Pde7b (phosphodiesterase 7B): (TS22, RNA in situ) PMID:35364055
- Clu (clusterin): (TS22, RNA in situ) PMID:35364055
- Nfatc1 (nuclear factor of activated T cells, cytoplasmic, calcineurin dependent 1): (TS23, immunohistochemistry) PMID:35364055
- Mxra8 (matrix-remodelling associated 8): (TS22, RNA in situ) PMID:35364055
- Adam15 (ADAM metallopeptidase domain 15): (TS22, RNA in situ) PMID:35364055
- Pbx1 (pre B cell leukemia homeobox 1): (TS23, immunohistochemistry) PMID:35364055
- Art4 (ADP-ribosyltransferase 4): (TS22, RNA in situ) PMID:35364055
- Tgfb3 (transforming growth factor, beta 3): (TS22, RNA in situ) PMID:35364055
- Iigp1 (interferon inducible GTPase 1): (TS22, RNA in situ) PMID:35364055
- Thbs1 (thrombospondin 1): (TS22, RNA in situ) PMID:35364055
- Gnb4 (guanine nucleotide binding protein (G protein), beta 4): (TS22, RNA in situ) PMID:35364055
- Angptl4 (angiopoietin-like 4): (TS22, RNA in situ) PMID:35364055
- Ecscr (endothelial cell surface expressed chemotaxis and apoptosis regulator): (TS22, RNA in situ) PMID:35364055
- Limch1 (LIM and calponin homology domains 1): (TS22, RNA in situ) PMID:35364055
- Sox4 (SRY (sex determining region Y)-box 4): (TS22, RNA in situ) PMID:35364055
- Bambi (BMP and activin membrane-bound inhibitor): (TS22, RNA in situ) PMID:35364055
- Tbx20 (T-box 20): (TS22, RNA in situ) PMID:35364055
- Prrx1 (paired related homeobox 1): (TS22, RNA in situ) PMID:35364055
- Myl2 (myosin, light polypeptide 2, regulatory, cardiac, slow): (TS24, RNA in situ) PMID:9892427
- Thbs2 (thrombospondin 2): (TS22, RNA in situ) PMID:35364055

Further genes annotated to more specific terms (51):
- Acta2 (actin alpha 2, smooth muscle, aorta)
- Adamts10 (ADAM metallopeptidase with thrombospondin type 1 motif 10)
- Adamts19 (ADAM metallopeptidase with thrombospondin type 1 motif 19)
- Adamts6 (ADAM metallopeptidase with thrombospondin type 1 motif 6)
- Adarb1 (adenosine deaminase, RNA-specific, B1)
- Bmp2 (bone morphogenetic protein 2)
- Ca2 (carbonic anhydrase 2)
- Casp3 (caspase 3)
- Ccn2 (cellular communication network factor 2)
- Cd34 (CD34 antigen)
- Cnmd (chondromodulin)
- Col11a1 (collagen, type XI, alpha 1)
- Col1a1 (collagen, type I, alpha 1)
- Col3a1 (collagen, type III, alpha 1)
- Crip2 (cysteine rich protein 2)
- Dact1 (dishevelled-binding antagonist of beta-catenin 1)
- Evc (EvC ciliary complex subunit 1)
- Evc2 (EvC ciliary complex subunit 2)
- Fam89b (family with sequence similarity 89, member B)
- Flna (filamin, alpha)
- Fmod (fibromodulin)
- Foxc1 (forkhead box C1)
- Foxc2 (forkhead box C2)
- Grk2 (G protein-coupled receptor kinase 2)
- Hand1 (heart and neural crest derivatives expressed 1)
- Itga6 (integrin alpha 6)
- Itgb1 (integrin beta 1 (fibronectin receptor beta))
- Kcnc3 (potassium voltage gated channel, Shaw-related subfamily, member 3)
- Lrrcc1 (leucine rich repeat and coiled-coil domain containing 1)
- Matr3 (matrin 3)
- Mir125b-1 (microRNA 125b-1)
- Mir125b-2 (microRNA 125b-2)
- Mir199a-1 (microRNA 199a-1)
- Mir199a-2 (microRNA 199a-2)
- Mki67 (antigen identified by monoclonal antibody Ki 67)
- Notch2 (notch 2)
- Npas3 (neuronal PAS domain protein 3)
- Ostf1 (osteoclast stimulating factor 1)
- Pecam1 (platelet/endothelial cell adhesion molecule 1)
- Rhoa (ras homolog family member A)
- Robo4 (roundabout guidance receptor 4)
- Ror1 (receptor tyrosine kinase-like orphan receptor 1)
- Ror2 (receptor tyrosine kinase-like orphan receptor 2)
- Tgfb1 (transforming growth factor, beta 1)
- Tgfbi (transforming growth factor, beta induced)
- Tnmd (tenomodulin)
- Vim (vimentin)
- Vwf (Von Willebrand factor)
- Wnt3a (WNT family member 3A)
- Wnt7b (WNT family member 7B)
- Zfp260 (zinc finger protein 260)
